# MYO5B

Organism: Homo sapiens
Source: Harmonizome dataset Pathway Commons Protein-Protein Interactions
Set type: interacting protein
Association: protein-protein associations from low-throughput or high-throughput protein-protein interaction data
Measurement: association by data aggregation

myosin VB. The protein encoded by this gene, together with other proteins, may be involved in plasma membrane recycling. Mutations in this gene are associated with microvillous inclusion disease. [provided by RefSeq, Sep 2009] (NCBI Entrez Gene Database, 4645)

Genes (13):
RAB11FIP2, RAB11B, KIAA1549, SMAD3, CXCR2, AQP2, COIL, RAB11A, RAB25, POLR1C, RAB8A, PAN2, CD164

Link: http://www.ncbi.nlm.nih.gov/gene/4645
